Organism: Bos taurus
Source: Gene Ontology annotations
Aspect: cellular component
Evidence codes: IBA biological aspect of ancestor; IEA electronic annotation; ISS sequence or structural similarity

Genes annotated directly (4):
- LOC112442676 (small nuclear ribonucleoprotein E-like): part of, IBA; IEA
- SF3A2 (splicing factor 3a subunit 2): part of, IEA; ISS; IBA
- SF3B1 (splicing factor 3b subunit 1): part of, IBA; IEA
- SF3A1 (splicing factor 3a subunit 1): part of, ISS; IBA; IEA

Genes annotated directly: part of, IBA (16):
- SNRPD2 (small nuclear ribonucleoprotein D2 polypeptide)
- SNRPN (small nuclear ribonucleoprotein polypeptide N)
- LOC107132556 (small nuclear ribonucleoprotein G-like)
- SNRPB (small nuclear ribonucleoprotein polypeptides B and B1)
- SF3B5 (splicing factor 3b subunit 5)
- SNRPD1 (small nuclear ribonucleoprotein D1 polypeptide)
- SF3B4 (splicing factor 3b subunit 4)
- RBMX2 (RNA binding motif protein X-linked 2)
- HTATSF1 (HIV-1 Tat specific factor 1)
- A0A3Q1LQK3
- SNRPE (small nuclear ribonucleoprotein polypeptide E)
- SNRPG (small nuclear ribonucleoprotein polypeptide G)
- SF3B3 (splicing factor 3b subunit 3)
- G5E5I0
- LOC112445002 (HIV Tat-specific factor 1)
- SF3B2 (splicing factor 3b subunit 2)

Genes annotated directly: part of, IEA (7):
F1ME11, U2SURP, LOC112442108, A0ABI0NQ32, SNRPB2, LOC112441915, A0A3Q1M0D1

Complexes and other annotated entities (5):
- U2 spliceosomal RNA (ENSBTAG00000043874.2): part of, IEA
- U2 spliceosomal RNA (ENSBTAG00000043875.2): part of, IEA
- U2 spliceosomal RNA (ENSBTAG00000044571.3): part of, IEA
- U2 spliceosomal RNA (ENSBTAG00000044401.2): part of, IEA
- U2 spliceosomal RNA (ENSBTAG00000043751.2): part of, IEA

GO term: U2 snRNP
A ribonucleoprotein complex that contains small nuclear RNA U2, a heptameric ring of Sm proteins, as well as several proteins that are unique to the U2 snRNP, most of which remain associated with the U2 snRNA both while the U2 snRNP is free or assembled into a series of spliceosomal complexes.
Identifier: GO:0005686
Synonyms: snRNP U2
Parent terms: is a spliceosomal snRNP complex
